Organism: Drosophila melanogaster
Source: TFLink, small- and large-scale evidence (part 3 of 3)

Targets, continued:
CG4297, dor, His3.3B, Nopp140, Argk2, Daao1, CG10874-RB, kis-RC, RhoGEF2, haf, CG7477, CG9184, EndoGI, HINT1, psq, hbs, CG7222, Fmr1, Sec5, cib, tkv-RC, CG11811, Dbp73D, p38a, SWIP,
eIF3g1, magu, Akt, Nthl1, l(2)05714, CG11089, Tim8, Rad23, Pvr-RF, CG11109, E3, Snx27, CG14411, CG7341, Nprl2, csw, Flad1, Sfxn1-3, Syn2, CG8066, SMC2, tra2, Dbp21E2, BEAF-32-RA, CG11714,
Bmcp, Ntmt, HDAC6, Mmp1-RD, RpL36A, Dcr-2-RA, Mtmr6, RpL36, aux, CG14435, Roc2, MED27, CG3961, Ten-m, CG4452, syd, Trpgamma, CG31516, Nuak, CG14819, CG2790, CG8520, CG15894, CG10543, Cpr,
JIL-1, Su(var)2-HP2, Ube4B, Ark-RB, CG10286, mRF1, CG7889, Adk2, Gpo1, sun, Srp54k, CG5199, Cam, Nhe2, CG3402, CG15771, Prx4, mtTFB1, Argp, pre-mod(mdg4)-I, Sirup, Fer1HCH-RB, gammaCOP, Polr2D, Ptx1,
Not3, CG4553, CG4511, Psf1, RpS10b, CG14438-RB, Wdr59, CG42394, mtSSB, mia, pea, Ric, CG5439, Lk6, ZAP3, Rtnl1-RD, CG10512-RA, Vti1b, HIP, Taz, mRpL3, CG10405, CG9581, CG12849, Ugt317A1,
LysB, CG17261, CG12929-RB, AdipoR, wol, lmgA, MED23, Trs23, Gef26-RC, Uck, CG10669, His4:CG31611, Sar1, Teh1, cort, CIA30, roh, ebd2, Polr3D, Brd8, Taf2, spz, Paris, gammaTub23C, yata,
Bcat, Med, CG32264, SCOT, Cdc42, mRpS35, CG3776, Mthfs, ire-1-RC, sip2, CG13531, Pop1, Cul5, CG34346-RD, CG32436, Rgl, CG3587, Polr1E, CG11398, ND-39, PPP4R2r, CG13917, gs, Ciz1, CG6040,
CG14401, CG40045, CG10026, ubl, CG5888, step, CG4884, cg-RF, CG12728, MtnA, CG4459, su(r), CG34203, CG32108-RA, CG15172, neur, La2, CG6023, CG11700, Acph-1, mRpS24, Desat1, Snx1, BTBD9, TTLL12,
CG15525, CG15356, Dscam1, CG17883, Sema1b, Su(var)3-3, CG6769, Wee1, CG13315, gny, Rnf146, RpS8, blanks, primo-1, Spc105R-RA, CG4250, Ccdc114, Mical, a10, Hr39, CG10962, CG14294, HLH4C, CG6330, Pph13,
beta4GalNAcTB, PyK, asrij, Ns1, mRpL44, d4, CG8067, Ubi-p5E, CG8195, CG14762-RA, skpB-RA, CG2907, alphaKap4, Pfdn1, CG9480, orb, Nhe1, CG30403-RB, CG8026, l(2)SH0834, sax, l(3)80Fg, haf-RA, CG9346, shv,
CG10510, CG13321, Vm32E, CG8814, Mes2, Pcd, Dpy-30L1, IM18, CG8671, flfl, Mybbp1A, heix, Ipo9, Unc-76, CG12974, Pvf2, Tmem214, CG14480, Gdi, Inx3, CG7289, CG14907, CG32547, CG30403, Xbp1,
ttv, CG8675, RpL6, His2Av, CG31800, endos, rux, CG16711, eRF1, cyst, Tusp, bbc, Camp, yem, jdp, Non1, Polr2K, Aldh, CG4619, Bdbt, CG45084, pHCl-1, et, CG42331, Dera,
CG1532, CG5323, PIG-P, CG12909, lola, CG3894, Parg, BcDNA.GH02340, CG4612, Gnmt, lbe, mago, Coprox, CG3808, CG31886, CG7627, swm, MED7, mars, l(3)82Fd-RM, cact, CG34200, Marf1, AnxB11, bmm,
RnpS1, nolo, Naa40, CG43783, RpL35-RA, MCU, BckdhA, Rpp20, CG17230, Ars2, SclB, Herp, CG30183, CG3163, Con, Mccc1, koi-RA, Vps37B, Pex6, Ip259, CG6482, CG18135, CG8679, NC2beta, RPA3,
Try29F, Pdk, jvl, CG31999, AGBE-RA, Aprt, Gr61a, ana, pinta, Atg18b, rho-6-RB, Polr2I, CG4733, RpL38, gpp, goe, spn-A, Hml, CG9205, CG12702, Argk1, Ufsp1, fsd, CG17691-RA, CG33635-RA,
312, CG12851, CG6847, dikar, DCTN5-p25, Patr-1, CG8841, eyg, Ugt316A1, msl-3, Ire1, SCCRO4, CG32377-RA, CG42374-RA, Taf13, CG15528, CG8642, Pop5, HDAC11, cora, nocte, CG15514, alpha4GT1, scat, CG6607,
CG6761, CG32576, CG3918, Su(P), Cnb, CG11873-RA, CG7376, Cka, Vps33B, CG42536-RA, CG11560-RA, az2, RpL35, aPKC, Sik3, Rich, gem, Syngr, sip2-RC, NaCP60E, MagR, CG45087, noc, Hsp26, CG14795,
Debcl, STUB1, gdl, Ugt35C1, SerT, CG14326, ND-B8, CG2818, crol, lectin-28C, CG32705, CG34242-RA, RpL34b, CG12290, CG14764-RA, ClC-b, MAPk-Ak2, BicC, alph-RE, CCT4, cher, CG11975, CG3552, AP-2mu, CG10508,
Rilpl, cmet, Rpt2, Mrp4, RhoBTB, alpha-Est1, CG16890, Usp10, aurA, spn-D, RpL15-RB, IFT57, Sr-CI, subdued, Icmt, CG13512, CG8490, Fs(2)Ket, CG13366-RB, CG14671, mrt, Tre1, CG1907, ver, mRpL53,
Reg-5, Acadvl, Glo1, pre-mod(mdg4)-N, BcDNA.GH02712, CG10344, Rbfox1, CG42806-RB, Ten-a, DPCoAC, grnd, wts, Cyp6a16, PP2A-B'-RK, mRpS11, Taldo, CG10859, wap, CG11980, Drep4, CG12081, TM9SF2, CG33484-RA, CG11151, CG45049,
UQCR-C2, Cyp6a14, CG14321, RpS5a, Diedel, Atg8a, Etfb, Pfas, Mcm10, Set8, CG14410, CG11537-RA, ATP6AP2, Octbeta2R, Pisd, Pldn, IntS11, Atg17, CG18528, CrebB, TfIIA-S, Cdk5, wun2, foi, CG4476,
orb2, CG7668, CG42833, mRpL4, Ctf4, Pi4KIIalpha-RB, Git, CG15404-RA, Galt, regucalcin, Bub1, Pfdn4, CG4942, CG7054, eEF1beta, CG31673, CG31232, Sodh2, Sara, CG1265, CG9986, Nsf2, CG10508-RH, CycA, Smg5,
Sgsh, CG13344-RA, Hrb87F, CG2201, Stip1, mEFTu1, Fili-RC, Zw, lig, enok, lace, CG17260, Mlf, pont, CG30423-RB, SIDL, loaf, CG30094-RA, CG6638, GYC, CG32196, Cbp80, rgn, BI-1, CG42321-RH,
CG8405, Best1, CG31337, Syx16, CG7739, bru-2-RE, Aatf, MESR3, CG12338-RA, shn, egh, Atg4b, Polr3G, Nagk, CG3698, Mondo, Prosbeta6, cv, Sym, VhaM9.7-c, CG4496, Rox8, eIF2Bepsilon, CG8861, Bicra,
trol, tai-RA, CG1647, SoxN, RpLP0, RpS3, CG14545, Son, Karl, Nsun2, CG17249, Hexim, betaTub60D, p120ctn-RA, rl, Cog3, CG14451, mei-41, glob1, CG1575, Pfrx-RA, mIF3, CG11586, PolG1, CG14710,
FBXO11, CG13631, dpa, bocks, slbo, CG9706, CG46309, app, obe, CG3860, CG15375, CG3529, POSH, CG6163, GstE9, CG7220, CG3939, Taf12, CG13515, CG10353-RD, mats, CG33260-RB, CG4822, CG31793, CG13994,
CG6695, Evi5, Pits, CG4627, kraken, Cul1, SPARC, fbl, PhKgamma-RA, D1, CG1792, rump, thoc7, nrv1, dmGlut, CG43062-RA, Aats-lys-RC, CG4004, AstC, Dhpr, CG31392-RA, mRpS25, CG16717, Saysd1, BoYb,
Mdh2, Cyp6a20, CG2519, hep, Tnpo-SR, kn, RpS14b, CG31125, MED30, CG12567-RE, CG15439, Coq3, CG30383, beg, Hacl, CG10465, CG10011, Sf3b2, JhI-26, Gyg, Chi, CG31123, muskelin, CG15658-RA, Cyp18a1,
Fic, Ssl1, Neb-cGP, ssp6, Dna2, CG9175, CG42379, CG34376, Npc2b, CG32264-RB, RhoGAP100F, ocm, Dab, CG11352-RD, Wsck, CG12123, Spc105R, chico, CG31619-RB, dsd, CG7744, CG14210, mRpL34, CG42740-RA, Zir,
CG31064-RE, Idgf4, yip2, GAA1, Trs20, ais, CG5800, CG18135-RD, CG12929, Rab26, GstZ2, CG34318-RA, CG11474, CG7600, regucalcin-RD, CG17370-RC, Tctp, Ubc4, Dhc36C, mnd, HDAC4, atos, toy, N, CG34164,
RpL11, CG32365, Top2, CG9344, CG31392, CG31279-RB, CG30103, CG3732, rswl, AQP, Abl, Ciao1, Rho1, CG30273-RA, LSm7, Karybeta3, chinmo, WDR79, Fmo-2, Apc, TBC1D5, chm-RA, SrpRbeta, Cont, Psa-RA,
Dhrs4, CG8004, Hers, Su(H), CG33171-RE, CG32195, Syb, Wdr81, CenB1A, plx, CG32039-RA, CG2611, Mp, Fsn, CG13339-RA, mRpL33, dm1, CG13123, Vps16B, Zip88E, CG30016, beat-Ia, Orc1, PIG-Wb, Adgf-A,
CG32221, Zasp66, Rexo5, Pcf11-RA, Synj, Lam, Gpdh1, Hmr, cdi, CG6126, Polr1H, ND-AGGG, und, fry, Ppn, SLIRP2, CG32104, CG17838-RE, rho-7, Der-1, Sec31, Zip48C, QC, Alg1, CG13877-RA,
Rdh1, Chpf, CG7557, Pex13, Gel, CG3548, Dci, CG9966, wnd, CG42239, drongo-RE, Cdc16, ATPsynbeta, esc, NijB, Lrp4, CG4186, CG43165, MED1, Cog2, Karl-RB, Srg3, uncNacbeta, CG12391, Asciz,
Pus7, CG30503, Saf6-RA, CG5676, GM130, ArfGAP3, CG13004-RA, CG6994, CG43317, esg, CG3662, Tsf3, CG11257-RA, Tip60, Pus1, Rbcn-3A, CG31717, SMSr, Prosbeta7, Bacc, lz, CG17292, CG5567, Jarid2, CG43796,
Smurf, Arc42, CG9815, path, PCNA, RagA-B, Gnf1, CG1233, CG15611, Bap170, myo, CG13151, smp-30, ZnT49B, CG33465-RB, CalpA, Phb1, mmy, CG18731, rasp, Fer3, boi, mRpL50, Rsbp15, Clc,
ClpP, CG18249, Atg9, CG31368, Rpt1, Ppcs, CG5510, CG2021, Eaf6, Arf4, RpL19, ZnT63C, CG42512, Egfr, CG4230, CG10621, msd5, Prp16, fest, Cox17, CG7227, sip3, eIF2gamma, pigs, cue,
Tollo, Opa1, ey, tna, raskol, mip40, CG14440, pnt, Ranbp21, Mec2, Sec24CD, CG7881, CG13511, Oseg6, Drak, Rbp, akirin, Hecw, Noc1, CG13344, mop, Su(Tpl), ND-B18, PolG2, CG8031,
Sil1, shrb, DnaJ-H-RB, koko, ATPsynB, CG7255, CG42286-RA, CG42327, Pask, CG16751, Tango6, ringer, CG13117, Rpn10, CG13868, CG31041, CG4281, yellow-c, CheA56a, Art8, Pex10, lectin-33A, GLaz, Rs1, Ttc7,
CG33138-RA, mRpS17, betaggt-I, lolal, CG42524, CG5787, mAcon1, Dpm2, PIG-F, CG10185, aKap4, Tektin-C, Snap29, CG6340, Spag1, CG43113, Myd88, CG6569, polo, dati, Ugt35A1, Skel, flr, Nipsnap, CG17735-RB,
Nprl3, Vps35, RnrL, Bap60, mt:ND5, GatC, ZC3H3, GstE8, bsk, CG7849, CG8765, ND-MLRQ, Mct1, CG30377-RA, PRAS40, 0670, CG14641, CG14609, Abca3, HERC2, Pex5, UGP, CG15465, epsilonCOP, CG4592,
CG10898, fs(2)ltoPP43-RA, Unc-115a, omd, Set2, RhoGAP93B, Top3beta, EMC10, disco, Acbp2, opa, Dpck, RPA1, Chrac-14, Pvf1, CG42535, Gycalpha99B, Spt, CG5653, RpL37-1, Csk, Dhx15, Cyp6a22, AOX1, rogdi,
l(2)k09913, hebe, mxc, mRpS10, SNRPG, CG4287, wge, l(2)not2, Ada, Acn, Traf-like, CG9743, pug, Glg1, CG17544, l(3)psg2, DppIII, Larp4B, e(y)2b, CG32133-RA, Arms, CG12698, CG15706, Cep135, Pepck,
CG32194, mamo-RC, Trf, Tim23, CG34150, Pp1alpha-96A, mei-9, Dyrk3, uri, Dad, CG8054, CG32473-RB, Cyp12e1, CG5327, Rrp4, NC2alpha, SCAR-RA, CG5708, OXA1L, CG6686, CG8379, Ak3, CG10355, CG44249, CG31220-RA,
CG11356, CG13667, MED28, CG33791, HSPBAP1, CG5877, CG13886, CG14324-RA, CG5355, Wdr24, CG10737, CG4935, eco, ACAT, Hsp70Ba, Orc3, CG7370, hyd, Prp38, Dph5, CG3626, Ptp4E, Gyc89A, Spc25, CG3594,
Polr3I, CG13252, Spx, bru2, CG12106, CG14613, be, CG7130, ASPP, CG33679-RA, CG5938, CG9599, Gtpx, Tim22, Rtnl1, btn-RA, RpL7A, Arp1, betaTub97EF, Gprk2, ema, Tm1, CG34417, deltaCOP-RB, Grip75,
Ankrd49, eIF4EHP, Anp32a, Gr97a, CG3419, Cyt-b5-r, PGRP-LB, Ak1, shg, CG13933, Drice, CG31441, hts, Mkk4, CG10738, He, Caf1-180-RB, Usp2, CG4820, kug, amn, pre-mod(mdg4)-X, Ssdp, Hmbs, CG14610,
pre-mod(mdg4)-W, l(3)82Fd-RB, CG18747-RB, Vsx1, CG4446, CG42714, fwe, CG33228, Kpc1, LRP1, CG10137, Galphaq, Syx8, VhaPPA1-1, Galphao, EMC4, EndoB, Der-2, CG13204, CG15246, CG14005, Rpt3, CG10947, ncd, mEFG1,
sli, CG15742, Mst36Fa-RA, Taf4, zf30C, CG13312, Elp6, Sry-alpha, Nab2, scro, IPIP, itpl1, Fer2LCH, CG4210, LTV1, CG5846, bdg, krimp, EMC3, CG14688-RB, kcc, CG43064, Det, CG16918, CG7914,
CG42699, Su(var)2-10, CG5134, CG11044, Myc, CG42238-RA, Mvd, Fim-RD, CG11267, cuff, CG16758-RE, Hcs, Tim10, GCS2alpha, wit, CG7458, Past1-RB, Rcc1, Prat, CG31111, CG3632, CG32428-RA, CG3104, Iru, Usp39,
mbl, CG5535, GckIII, Cbl, MED18, CG8777, CG10445, EMC2A, barr, Ir-RC, Mad, MRP, CG7029, CG12075, CG12617-RA, CG32320, CtBP, CG31922, Glut4EF, cnk, Spt7, stwl, CG11963-RB, CG15535, ena,
ph-d, Cdk12, CG13770, CG43103-RA, CG13229, beta3GalTII, CG13088, ps, pre-mod(mdg4)-U, Orc4, Hex-A, sick, CG42832, CG31689, CG10863, CG1529, Mal-B2, CG13514, CG16952, CG6726, RhoGAP71E, Pex19, CG15086, CG33177, osy,
CG13004, CG8810, Gbs-70E, Patsas, Hph, Sirt7, CG11168, CG12730, Kcmf1, lok, CG6028, luna, CG11008-RA, ebd1, NiPp1, zip, srl, CG4639, MED20, trio-RA, DnaJ-H, SerRS, wde, Cen, RpS6,
Lectin-galC1, mv, vir, Sirt4, MED9, hth, Caf1-105-RA, CG14635-RA, CheB93b-RA, CG11839-RA, Drp1, CG17294, CG7707, CG12948, CG13386, Vha13, Sap30, Herc4, Nf-YA, CG5674, CG13248, CG10631, mRpL27-RA, morgue, tty,
CG33017, Prosap, Polr1B, SKIP, CG7139, Tbcd, CG9799, Su(var)2-10-RI, Cul4, px, wake, Mi-2, eIF3h, Svip, CG14667, asun, wrm2, CG7049, wmd, CG11138-RC, PIG-K, CG13784, KrT95D, RhoGEF2-RD, Pld3,
CG5275, Lrch, CG15784, Mettl2, ND-19, CG45086, CG17266, CG10517, adp, Cbp20, CG5921, CG12765-RA, tna-RB, mia-RB, phtf, ND-20, CG43293, CG9890, Dlg5, MetRS-m, alpha-Est9, Fim-RC, CG34371-RA, CG3309, jigr1,
mol, CG30091, IP3K1, Papst2, pk, CG34039-RA, PQBP-1-RA, pre-mod(mdg4)-J, unk, ND-51, eIF3a, Hsp22, Wnk, Rab2, mtTFB2, RhoGAP92B, Pfdn6, eIF4H1, stj-RB, Kdm2, Tfb1, Diap2, CG12321, CG6301, msb1l,
CG42813-RA, Ndf, Neos, spn-E, CG30484-RA, CG17327, SdhB, CG17364, CG10646, SF1, Keap1, CG43658, CG14292-RA, CG18048, CG11095, CstF64, Hsp68, Tsp96F, CG5913, CG10353, Kdm5, dgrn, Eglp1, CaBP1, Gmd,
CG12065, Ppat-Dpck, dbo, CG12171, galla-1, CG5276, CG17110, Pax-RF, bc10, peb, CG5321, lab, CG8320, Rsph1, pico, CG7488, ImpL2, par-6, plu, pre-mod(mdg4)-K, CG7841, Chd1, CG18766, mus301, Mau2,
CG33493-RA, Saf6, Spn, D19B, CG10098, Lipt1, CG15695, senju, spg, Rbcn-3B, CG32313, RpS15Ab, l(3)82Fd-RJ, Sgt1, Pgant1, CG34331-RA, eIF5B, cyc, EloC, CG12159, row, Sfmbt, Eglp4, dlt, l(2)37Cd,
CG31342, Nepl9, CG15160, Oseg5, CG7369, CG1607, CG17159, Cdk9, CG2116, Pka-R1, CG3793, EndoA, FucTB, l(1)10Bb, BicD, DnaJ-1, cyr, Pi3K59F, GLaz-RA, CG17776, CG6420, CG17508-RA, mRpL39, htl, MYPT-75D,
CG30427, sr, Ufd4, CG15443, RpL13, Snoo, Tob, CG9360, nonA, Nup93-1, gus, CG14695, PH4alphaEFB, inv, CG11983, Duba, GrlHz, ArgRS, anne, CG14864-RA, RhoGAP18B, Efr, Col4a1, Gale, FeCH,
Sdc, CG17625, CG42354, Tret1-1, Ser, Tango9, mio, Sucb-RA, eIF1, insv, BcDNA.GH08385, wat, Ref1, Cdc2rk, RpL41, SecS, CG43739, Toll-4-RA, GAPsec, CG32182, pum, dpr17-RA, Best2, CG33275-RC, Xpac,
LBR, CG42496, GstT2, Nmdar1, ATP8A, CG10904, Vps11, CG32782-RC, NimB1, CG13748, Sbds, CG8668, px-RC, Mocs2A, BuGZ, Eaf, Klp31E, CG15460-RC, Parp1, CG11555, Hat1, CG17209-RC, tgo, msn, CG17681,
mGluR, Tep3, CG1902, Lsm10, Spec2, CG18094, beat-Ia-RA, CG32301, Ac78C, CG44325, yps, CG5151, sax-RB, Clbn, Rsf1, spin, Fas1, CG42747, CG31550, pygo, CG15133, Zmynd8, Sec61alpha, bgcn, LPCAT,
Pfrx, CG6701, Brca2, ranshi, CG34457, CG14656-RA, Spps, Snap24, ERp44, SH3PX1, mthl14, AOX3, Eph-RC, Gpat4, qkr54B, Arl2, abs, tex, CG14073, net, lute, CG9030, Nse4, CG14036, trem,
CG42536, gammaTub37C, Ibf2, Pde11, Tnpo, chm, mRpL48, mRpL9, Ids, CG11247, CG42240-RA, Cys, CG3663, RpS20, CG33056-RE, TP53INP, cass, Syt1, CG34133, ssp2, CtsL4, Kyat, Aats-gly-RB, Jon65Ai, Agps,
CycK, CG11052, CG6299, Rac2, CG34199, GXIVsPLA2, gol, Moe, Dsp1, Gen, corto, CG6678, Gpi1-RA, Fbxo42, CG17574, mew, Dref, Nep1, aph-1, CG2909, CG12077-RA, jog-RB, shu, kel, SdhA,
CG10284, pes, CG34396, Ppt1, jing, MICAL-like, Ubi-p63E, CG43210, PQBP1, Fuca, Trissin, CG6833, MFS10, Lsm12a, Ogg1, dnk, CG42306, Asx, mus304, sax-RA, tefu, BcDNA.GH04637, CG42260-RA, Tbca, Psa-RC,
Prosbeta3, Abp1, Psa, Galphai, coro, babo, CG3045, Yeti, CG9646, LManII, CAH3, Larp7, CG17593, Septin1, asp, Taf3, AP-1gamma, Sce, stas, sn, Datp, Rheb, l(2)05287, Adss, CG2747,
RecQ4, RpL10Ab, Dus2, Eip75B, RpL22, eIF4E6, Nup43, Oda, CG12567-RC, CG7120, Sas10, CG32695, Hen1, orb-RA, ADD1, TppII, CG12402, CG10337, Pka-C3, CG11964, CG11049-RE, Prtl99C, barc, CG14693, Tsp42Ee,
Psi, CG32182-RA, E2f2, Cct5-RB, twr, TrpRS, HIP-R, Lhr, Ptp61F, Gcn2, CG32280, Cad96Ca, bi, Nup205, CG10959, twit, Zfrp8-RA, Dyro, Irk3, CG17490, NTPase, meigo, CG13806, veil, CG7720,
CG6465, Lnk, shi, Pde8, CG3618, BORCS5, RpS21, CG42363-RA, CG31174, COX6B, Argl, Stam, eIF1A, Mt2, spi, mrj, CG10747, E(spl)mbeta-HLH, CG12224, slo, rod, psidin, CG13124, CCT8, CG6567,
pon, blot, Sem1, mamo, apt-RB, Cndp2, stck, THG, gig, l(3)76BDm, enok-RA, fax, Aduk, CG34409, CG4945, Ddx1, Slbp, tsu, CG34022-RA, Stim, CG17168, CG30046-RB, CG16971, katanin-60-RA, Shmt,
CG11030, Papss-RD, Sptr, l(2)k10201, Dph2, msl-2, Pgm1, Ets96B, Pepck2, CPT2, lbk, S, CG30491, Dip2-RA, dpp, alpha-Est8, ihog, CG31974, PTP-ER, CG16985, CG33941, AIMP1, Ugalt, anox, rb,
CG18135-RA, PGRP-LD, CG8372, Pomp, CG4793, PolA1, DNApol-epsilon, DNApol-epsilon-RA, Slu7, msi, Tpt, l(3)82Fd-RG, BubR1, CanA-14F, dpr20, CG31038, Rpn6, CG4611, Naxe, Hmt4-20, CG4911, olf413, mRpL15, CG9399, CG10332, CG14207, BORCS6,
GstE12, CG7646, pst-RE, HtrA2, CSN5, eIF2Balpha, Polr3E, CG42724, Alhambra, CycG, CG15024, HemK2, CG2852, CG14990-RA, CG6005, Toll-7, capu, CG10731-RA, Afg3l2, CG13751, csul, bves, RpL18, Scsalpha2, superdeath,
CG3036, ken, Hcf, AkhR, VhaAC39-1, GstT4, mRpS28, CG10373-RA, CG12581, e(y)3, CenG1A, Atf-2, CG42307, Axs-RB, eIF3e, lgs, CG13762-RB, CG30338, CG32767, RpS30, aSMase, Rhau, Surf6, CG41128, CG11658,
Alh-RI, dpr14, Klp10A, Kebab, CG8281, Socs44A, CG33453, Indy, Snoo-RD, CG3448, Coq8, ND-B12, CG17597, ix, Rpt4, chas, kdn, HPS4, CG32521-RA, PolE2, CG32069, Taf5, zormin, mldr, ND-B14.7,
CG6830, CRMP, Gli, Ssadh, grn, CG34317-RA, yuri, CG34005, CG14434, cos, Nop60B, Vps45, CG4041, eIF3i, CG9300, eya, TTLL5, CG11674, PEK, nub, tmod-RC, CG9577, pre-mod(mdg4)-AD, msi-RB, CG12341,
NLaz, CG15118, Ir60e, bic, CG17271, fd102C, Tti1, CG3500, ERR, CG30022, CG13339, CG31141, CG11581, Dup99B, Trp1-RB, PGRP-LA, eIF5B-RB, CG18747, Tig, MME1, CG7963, Zip89B, Ilp6, CG30122, CAHbeta,
eIF6, CG5726, mid, Cyp6a9, RabX6, CG45085, tkv-RA, PolH, CG6805, sip2-RD, CG7530, dally, HP5-RB, 140up, Ndc1, Vps4, GstT3, jumu, Syx5, CG5162, Vha55, MED4, CG11970, Act5C, CG15111,
Lrr47, comt, PolE1, Pak3, Sur-8, CG42709, CG8925, Gs1, Gdap1, sgl, CG1602, CG17508, Drep1, kis, Dip-C, CG4856, tou, kuz, Etl1, Pur-alpha, APC10, conv, CG1965, BG:DS00941.11, CG12477,
mRpS6, CG4440, NC2alpha-RA, sll, Sc2-RA, CG7747, Sin1, UQCR-11, Membrin, hrm, RpL32, cad, ND-23, RhoGAPp190, CG1637, PIG-Q, Ada3, sut1, r2d2, dac, trbd, yellow-f, Gnptab, Rubicon, CG10431,
upSET, Ptth, VhaM9.7-b, CG14969, CG11902, tlk-RC, CG42361-RA, CG14696, wuho, O-fut2, CG1632, lncRNA:CR32368, Dip-B, Vps28, IntS12, CG32473-RC, CG4554, RpS26, Eb1-RA, jim, mRpL10, CG10731, CG32452-RB, TfIIA-L, CG2147,
Sox100B-RA, Rift, Cht2, Sws1, mfr, Xpd, Snx21, mthl3, Hnf4, B52, CG2889, Drep-2-RC, CG45002, pds5, CG34284, CG8478, Lsm11, CG42268, FIG4, p53, mei-W68, Phae1, CG34347, CG5112, alphaSnap,
CG34436-RA, CG32473, cno, SP1173, Arts, CG16972, CG10265-RB, Art3, CG3520, CG46491, RhoU, HisCl1, SMC1, Obp56b, ZnT41F, COX7A, sta, CG2915, CG4042, P5cr-2, CG3815, Mcm5, CG31098, sif, CG42694,
mRpL23, CG11927, CG9839, Lkb1, Cdc37, aqz, CG7379, Slip1, PlexB, CG8160, CG5346, CG14442, didum, Gbp2, Orc2, bbx, mt:CoII, cag, ND-30, Mef2, dpr18, CG5500, Golgin104, DNAlig3, CG12520,
SamDC, Bka, CG33062, grsm, yellow-g-RA, CG14777, Patronin, Tusp-RC, lic, SRPK-RA, CG4707, CG16812, CG44247, Prp5, Prosalpha3, Socs36E, CG7781, daw, Iswi, galectin, Synd, Targ2, CG10914, Mfap1, CG12129,
CG4572, Vang, CG5149, CG46339, sced, CG42372, COX5A, Alp12, RpL4, Ada2b, CG13085, Prp19, blot-RB, CG42663-RB, c12.1, Galphaf, cbt, CG3223, Drsl6, Fancd2, SF2, CG15922, Prp31, Vha100-2, jet-RA,
CG2003, CG12535, CG11872-RA, CG13560, Idgf1, gh06087, CG11127, CG34117-RA, CG31937-RA, CDase, CG8034, CG30120, scra, tzn, GEFmeso, Idgf2, Pdi, CG42775-RA, Fancm, Vha44, CG46306, kappaTry, MnM, UQCR-6.4, CG32091,
CG10738-RA, ACXD, Sesn, VhaAC45, Pop4, Ugt302C1, Cyfip, Ufc1, CG6424, fzy, clt, CG15717, GABPI, gudu, CG8086, CG7156, chif, CG2875, EMC2B, CG4678, Mhcl, chrb, L, ND-B17.2, l(3)mbt,
bun, CG6845, dwg, CG12818, dj-1beta, Akap200, CHES-1-like-RA, Pdp1, CG10283-RB, CG12104, CG5254, CG3368, CG5250, rhea-RA, bora, Rint1, CG4313, Pxt, Phb2, Ccm3, Ocrl, GramD1B, Mitf, gek, vib,
bero, IleRS, Eato, Tep4, CG30065, Marc, drl, CG11839, Eb1, l(3)L1231, CG14767-RB, AspRS, dl, CG12177, Dr, CG17078, CG1951, RhoGDI, Regnase-1, bol, mRpL17, CG31789, cv-2, eIF4E1, pre-mod(mdg4)-L,
mtDNA-helicase, Shrm, Ras64B, cn, HipHop, CG31928, Mgstl, l(3)72Dn, mRpS21, tws, Tsp26A, FLASH, fray, Fbw5, CG1227, CG34308, CG10602, l(1)G0289, Mur2B, CG7453, CG16863, CycT, Rat1, RpL40, cdc16-RA,
Ncc69, CG33515-RA, CG31635, NetA, CG8249, CG42741, mip120, jtb, POLDIP2, CG32107, CG15543, CG17186, pyd-RJ, CG11035, Sp7, CG3726, CG16758, janA, Dhit, CG13760-RB, CG6511, CG31436, Dolk, blow, Swt1,
Jheh1, RabX1, Aldh7A1, Pi4KIIIalpha, Rtnl2, Nrg, chb, rno, Cdep, Rfk, ND-75, CG30089, CG6454, Rae1, kuk, Sec22, CG11357, YL-1, Rabex-5, Ttd14, CG43078, Frl, CG34132, abd-A, c12.2,
fng, CCHa1-R

Transcription factor: fs(1)h (female sterile (1) homeotic)
